abnormal mitochondrial physiology
Mus musculus, Mouse Genome Informatics, Mammalian Phenotype annotations of single-gene genotypes

any functional anomaly of the cellular organelles responsible for energy production

Identifier: MP:0006036
Parent terms: is a abnormal intracellular organelle physiology
Child terms with annotated genes: abnormal respiratory electron transport chain (99); abnormal tricarboxylic acid cycle (12); abnormal oxidative phosphorylation (82); abnormal mitochondrial biogenesis (12)

Genes whose perturbation gives this phenotype (126):
- Opa1 (OPA1, mitochondrial dynamin like GTPase): Opa1<tm1.1Geno>/Opa1<+> PMID:23250881
- Mrs2 (MRS2 magnesium transporter): Mrs2<em1Muma>/Mrs2<em1Muma> PMID:33035451
- Ppif (peptidylprolyl isomerase F (cyclophilin F)): Ppif<tm1Jmol>/Ppif<tm1Jmol> PMID:15800627; Ppif<tm1Tsu>/Ppif<tm1Tsu> PMID:15800626; Ppif<tm1Maf>/Ppif<tm1Maf> PMID:15792954; 1 more
- Tmem70 (transmembrane protein 70): Tmem70<tm1a(KOMP)Wtsi>/Tmem70<tm1a(KOMP)Wtsi> PMID:28173120
- Tmlhe (trimethyllysine hydroxylase, epsilon): Tmlhe<em1Plaa>/Tmlhe<em1Plaa> PMID:34728372
- Mgme1 (mitochondrial genome maintenance exonuclease 1): Mgme1<tm1.2Lrsn>/Mgme1<tm1.2Lrsn> PMID:29572490
- mt-Nd6 (NADH dehydrogenase 6, mitochondrial): mt-Nd6<m3Dwa> PMID:23129651
- Taf7l (TATA-box binding protein associated factor 7 like): Taf7l<tm1.1Jw>/Y PMID:24876128
- Ptcd1 (pentatricopeptide repeat domain 1): Ptcd1<tm1(KOMP)Vlcg>/Ptcd1<+> PMID:28835921
- Micu1 (mitochondrial calcium uptake 1): Micu1<em#Fink>/Micu1<em#Fink> PMID:27477272
- Hint2 (histidine triad nucleotide binding protein 2): Hint2<tm1.1Geno>/Hint2<tm1.1Geno> PMID:22961760
- Bcs1l (BCS1 homolog, ubiquinol-cytochrome c reductase complex chaperone): Bcs1l<tm1.1Levp>/Bcs1l<tm1.1Levp> PMID:21274865; Bcs1l<tm1.1Levp>/Bcs1l<tm1.1Levp> PMID:28424480
- Mfn1 (mitofusin 1): Mfn1<tm1Dcc>/Mfn1<tm1Dcc> PMID:12527753
- Coq7 (demethyl-Q 7): Coq7<tm1Hek>/Coq7<+> PMID:23045551
- Pabpn1 (poly(A) binding protein, nuclear 1): Pabpn1<tm1.2Gpvl>/Pabpn1<+> PMID:28575395; Pabpn1<tm2.2Gpvl>/Pabpn1<+> PMID:28575395
- Mrpl3 (mitochondrial ribosomal protein L3): Mrpl3<em1(IMPC)J>/Mrpl3<em1(IMPC)J> PMID:32376682
- Sqstm1 (sequestosome 1): Sqstm1<tm1Hwl>/Sqstm1<tm1Hwl> PMID:22222206
- Mpc2 (mitochondrial pyruvate carrier 2): Mpc2<em2Finc>/Mpc2<em2Finc> PMID:24910426
- Etfbkmt (electron transfer flavoprotein beta subunit lysine methyltransferase): Etfbkmt<em1Yshk>/Etfbkmt<em1Yshk> PMID:29352221
- Pex1 (peroxisomal biogenesis factor 1): Pex1<tm1.1Hrw>/Pex1<tm1.1Hrw> PMID:31207289
- Surf1 (surfeit gene 1): Surf1<tm2.1Zev>/Surf1<tm2.1Zev> PMID:17210671
- Adck2 (aarF domain containing kinase 2): Adck2<tm1(KOMP)Vlcg>/Adck2<+> PMID:31480808
- Slc25a23 (solute carrier family 25 (mitochondrial carrier; phosphate carrier), member 23): Slc25a23<tm1Lex>/Slc25a23<tm1Lex> PMID:23344948
- Ube3b (ubiquitin protein ligase E3B): Ube3b<tm1a(EUCOMM)Hmgu>/Ube3b<tm1a(EUCOMM)Hmgu> PMID:30808755
- Pgam5 (phosphoglycerate mutase family member 5): Pgam5<tm1a(EUCOMM)Wtsi>/Pgam5<tm1a(EUCOMM)Wtsi> PMID:25222142
- Gt(ROSA)26Sor (gene trap ROSA 26, Philippe Soriano): Gt(ROSA)26Sor<tm37(H1/tetO-RNAi:Tafazzin)Arte>/? PMID:21091282
- Bid (BH3 interacting domain death agonist): Bid<tm1Sjk>/Bid<tm1Sjk> PMID:10476969
- 2500002B13Rik (RIKEN cDNA 2500002B13 gene): 2500002B13Rik<Gt(Ayu21-T167)Imeg>/2500002B13Rik<Gt(Ayu21-T167)Imeg> PMID:33953175
- Mtm1 (X-linked myotubular myopathy gene 1): Mtm1<Gt(OST290577)Lex>/Y PMID:23109424
- Prkn (parkin RBR E3 ubiquitin protein ligase): Prkn<tm1Shn>/Prkn<tm1Shn> PMID:23152496
- Pptc7 (PTC7 protein phosphatase homolog): Pptc7<em1Pagd>/Pptc7<em1Pagd> PMID:31324765; Pptc7<em2Pagd>/Pptc7<em2Pagd> PMID:31324765
- Sacs (sacsin): Sacs<tm1(NCOM)Mfgc>/Sacs<tm1(NCOM)Mfgc> PMID:22307627
- Ntmt1 (N-terminal Xaa-Pro-Lys N-methyltransferase 1): Ntmt1<tm1(NCOM)Mfgc>/Ntmt1<tm1(NCOM)Mfgc> PMID:25843235
- Top1mt (DNA topoisomerase 1, mitochondrial): Top1mt<tm1.1Hlzh>/Top1mt<tm1.1Hlzh> PMID:22911747
- Atp7a (ATPase, copper transporting, alpha polypeptide): Atp7a<Mo-vbr>/Y PMID:9342151
- Ano5 (anoctamin 5): Ano5<tm1Lrk>/Ano5<tm1Lrk> PMID:26911675
- Rab7 (RAB7, member RAS oncogene family): Rab7<em2Rwb>/Rab7<+> PMID:37878717
- Ucp3 (uncoupling protein 3 (mitochondrial, proton carrier)): Ucp3<tm1Brnd>/Ucp3<tm1Brnd> PMID:11707458; Ucp3<tm1Rei>/Ucp3<tm1Rei> PMID:10748195
- Hspb2 (heat shock protein family B (small) member 2): Hspb2<tm1.1Ijb>/Hspb2<tm1.1Ijb> PMID:22870288
- Hacd2 (3-hydroxyacyl-CoA dehydratase 2): Hacd2<tm1a(EUCOMM)Hmgu>/Hacd2<tm1a(EUCOMM)Hmgu> PMID:36693621
- Trp53inp1 (transformation related protein 53 inducible nuclear protein 1): Trp53inp1<tm1Acar>/Trp53inp1<tm1Acar> PMID:25828351
- Npc1 (NPC intracellular cholesterol transporter 1): Npc1<m1N>/Npc1<m1N> PMID:15644330
- Atpaf1 (ATP synthase mitochondrial F1 complex assembly factor 1): Atpaf1<em1Cya>/Atpaf1<em1Cya> PMID:34375736
- Immt (inner membrane protein, mitochondrial): Immt<Gt(AW0256)Wtsi>/Immt<+> PMID:36974636
- Abcb10 (ATP-binding cassette, sub-family B member 10): Abcb10<tm1Lex>/Abcb10<+> PMID:21788586
- Cert1 (ceramide transporter 1): Cert1<Gt(RRF047)Byg>/Cert1<Gt(RRF047)Byg> PMID:19139267
- Mrpl44 (mitochondrial ribosomal protein L44): Mrpl44<em1(IMPC)J>/Mrpl44<em1(IMPC)J> PMID:32376682
- Ppargc1b (peroxisome proliferative activated receptor, gamma, coactivator 1 beta): Ppargc1b<tm1Lowl>/Ppargc1b<tm1Lowl> PMID:17141629
- Bloc1s1 (biogenesis of lysosomal organelles complex-1, subunit 1): Bloc1s1<tm1a(EUCOMM)Hmgu>/Bloc1s1<tm1a(EUCOMM)Hmgu> PMID:24356961
- Mss51 (MSS51 mitochondrial translational activator): Mss51<tm1(KOMP)Vlcg>/Mss51<tm1(KOMP)Vlcg> PMID:29913553
- Opa3 (optic atrophy 3): Opa3<m1Votr>/Opa3<m1Votr> PMID:18222992
- Plin3 (perilipin 3): Plin3<tm1.1Jbki>/Plin3<tm1.1Jbki> PMID:29440067
- Chchd10 (coiled-coil-helix-coiled-coil-helix domain containing 10): Chchd10<em3Dpn>/Chchd10<em3Dpn> PMID:35700042
- Pla2g6 (phospholipase A2, group VI): Pla2g6<tm1.1Hlw>/Pla2g6<tm1.1Hlw> PMID:30088174
- Polg (polymerase (DNA directed), gamma): Polg<tm1Prol>/Polg<tm1Prol> PMID:16870370; Polg<tm1Prol>/Polg<tm1Prol> PMID:19734452
- Tex44 (testis expressed 44): Tex44<em1Sbbx>/Tex44<em1Sbbx> PMID:38750428
- Pnp (purine-nucleoside phosphorylase): Pnp<tm1Cmr>/Pnp<tm1Cmr> PMID:10859343
- Mrps22 (mitochondrial ribosomal protein S22): Mrps22<tm1.1(KOMP)Vlcg>/Mrps22<tm1.1(KOMP)Vlcg> PMID:32376682
- Gfer (growth factor, augmenter of liver regeneration): Gfer<tm1(KOMP)Mbp>/Gfer<+> PMID:25977511
- Mtfmt (mitochondrial methionyl-tRNA formyltransferase): Mtfmt<em1Heb>/Mtfmt<em1Heb> PMID:36983072
- Pitrm1 (pitrilysin metallepetidase 1): Pitrm1<tm1a(KOMP)Wtsi>/Pitrm1<+> PMID:26697887
- Ppargc1a (peroxisome proliferative activated receptor, gamma, coactivator 1 alpha): Ppargc1a<tm1Brsp>/Ppargc1a<+> PMID:29925537
- Cd47 (CD47 antigen (Rh-related antigen, integrin-associated signal transducer)): Cd47<tm1Fpl>/Cd47<tm1Fpl> PMID:17293482
- Ucp2 (uncoupling protein 2 (mitochondrial, proton carrier)): Ucp2<tm1Rcq>/Ucp2<tm1Rcq> PMID:15147521
- Lancl1 (LanC (bacterial lantibiotic synthetase component C)-like 1): Lancl1<tm1.1Pfw>/Lancl1<tm1.1Pfw> PMID:25158856
- Rhot1 (ras homolog family member T1): Rhot1<tm1.2Jmsu>/Rhot1<tm1.2Jmsu> PMID:25136135
- Noa1 (nitric oxide associated 1): Noa1<tm1Tze>/Noa1<tm1Tze> PMID:21118999
- mt-Tl1 (tRNA leucine 1, mitochondrial): mt-Tl1<m1Jiha> PMID:35998911
- Nos1 (nitric oxide synthase 1, neuronal): Nos1<tm1Plh>/Nos1<tm1Plh> PMID:16246868
- Fxn (frataxin): Fxn<em8Lutzy>/Fxn<em8Lutzy> PMID:32586831
- Mcu (mitochondrial calcium uniporter): Mcu<Gt(IST11669F8)Tigm>/Mcu<Gt(IST11669F8)Tigm> PMID:24212091
- Micu2 (mitochondrial calcium uptake 2): Micu2<Gt(OST409343)Lex>/Micu2<Gt(OST409343)Lex> PMID:29073106
- Mrps18c (mitochondrial ribosomal protein S18C): Mrps18c<tm1.1(KOMP)Vlcg>/Mrps18c<tm1.1(KOMP)Vlcg> PMID:32376682
- Cacna1s (calcium channel, voltage-dependent, L type, alpha 1S subunit): Cacna1s<tm1.1Arte>/Cacna1s<tm1.1Arte> PMID:26965373
- Mir378a (microRNA 378a): Mir378a<tm1.1Eno>/Mir378a<tm1.1Eno> PMID:22949648
- Med30 (mediator complex subunit 30): Med30<m1Btlr>/Med30<m1Btlr>
- Cdk5rap1 (CDK5 regulatory subunit associated protein 1): Cdk5rap1<tm1.2Tomik>/Cdk5rap1<tm1.2Tomik> PMID:25738458
- Tm9sf5 (transmembrane 9 superfamily member 5): Tm9sf5<em1Dzha>/Tm9sf5<em1Dzha> PMID:34635817
- Tmem135 (transmembrane protein 135): Tmem135<fun025>/Tmem135<fun025> PMID:27863209
- Tmub1 (transmembrane and ubiquitin-like domain containing 1): Tmub1<tm1(KOMP)Vlcg>/Tmub1<tm1(KOMP)Vlcg> PMID:31867855
- Mecr (mitochondrial trans-2-enoyl-CoA reductase): Mecr<tm1.1(fabI)Akast>/Mecr<tm1.1(fabI)Akast> PMID:28369354
- Mrpl22 (mitochondrial ribosomal protein L22): Mrpl22<tm1b(KOMP)Mbp>/Mrpl22<tm1b(KOMP)Mbp> PMID:32376682
- Slc25a19 (solute carrier family 25 (mitochondrial thiamine pyrophosphate carrier), member 19): Slc25a19<tm1Mjl>/Slc25a19<tm1Mjl> PMID:17035501
- Sod2 (superoxide dismutase 2, mitochondrial): Sod2<tm1Leb>/Sod2<tm1Leb> PMID:8790408; Sod2<tm1Cje>/Sod2<+> PMID:11514315; Sod2<tm1Cje>/Sod2<+> PMID:11226230; 2 more
- Cars2 (cysteinyl-tRNA synthetase 2, mitochondrial): Cars2<em1Akai>/Cars2<+> PMID:29079736; Cars2<em2Akai>/Cars2<+> PMID:29079736
- Thbs1 (thrombospondin 1): Thbs1<tm1Hyn>/Thbs1<tm1Hyn> PMID:17293482
- Uchl1 (ubiquitin carboxy-terminal hydrolase L1): Uchl1<tm1Dgen>/Uchl1<tm1Dgen> PMID:39667488
- Zfp106 (zinc finger protein 106): Zfp106<tm1a(KOMP)Wtsi>/Zfp106<tm1a(KOMP)Wtsi> PMID:26604141
- Ndufa13 (NADH:ubiquinone oxidoreductase subunit A13): Ndufa13<em1Nju>/Ndufa13<+> PMID:35312628
- Abcg2 (ATP binding cassette subfamily G member 2 (Junior blood group)): Abcg2<tm1.1Ssf>/Abcg2<tm1.1Ssf> PMID:23954234
- Pink1 (PTEN induced putative kinase 1): Pink1<tm1Aub>/Pink1<tm1Aub> PMID:19492057; Pink1<tm1Hbu>/Pink1<tm1Hbu> PMID:21249202; Pink1<tm1Vbae>/Pink1<tm1Vbae> PMID:21385841
- Suclg2 (succinate-Coenzyme A ligase, GDP-forming, beta subunit): Suclg2<Gt(Ayu21-KBW131)Imeg>/Suclg2<+> PMID:27496549
- Letm1 (leucine zipper-EF-hand containing transmembrane protein 1): Letm1<Gt(DD0926)Wtsi>/Letm1<+> PMID:23716663; Letm1<Gt(CC0204)Wtsi>/Letm1<+> PMID:23716663
- Pnpla8 (patatin-like phospholipase domain containing 8): Pnpla8<tm1Rigr>/Pnpla8<tm1Rigr> PMID:17923475
- Pex13 (peroxisomal biogenesis factor 13): Pex13<tm1.1Crne>/Pex13<tm1.1Crne> PMID:20959636
- Parl (presenilin associated, rhomboid-like): Parl<tm1.1Bdes>/Parl<tm1.1Bdes> PMID:16839884; Parl<tm1.1Bdes>/Parl<tm1.1Bdes> PMID:30578322
- Sucla2 (succinate-Coenzyme A ligase, ADP-forming, beta subunit): Sucla2<Gt(SAbetageo)1Bhg>/Sucla2<Gt(SAbetageo)1Bhg> PMID:24271779; Sucla2<Gt(IST10208H1)Tigm>/Sucla2<+> PMID:27496549
- Otc (ornithine transcarbamylase): Otc<spf-ash>/Y PMID:2920015
- Mfn2 (mitofusin 2): Mfn2<tm1Dcc>/Mfn2<tm1Dcc> PMID:12527753; Mfn2<tm1.1Balo>/Mfn2<tm1.1Balo> PMID:20335458; Mfn2<tm2Dcc>/Mfn2<tm2Dcc> PMID:20335458
- Snph (syntaphilin): Snph<tm1Zhs>/Snph<tm1Zhs> PMID:18191227
- Gpx1 (glutathione peroxidase 1): Gpx1<tm1Mgr>/Gpx1<tm1Mgr> PMID:10754271
- Alkbh7 (alkB homolog 7): Alkbh7<tm1.1Klng>/Alkbh7<tm1.1Klng> PMID:23572141
- Ccdc51 (coiled-coil domain containing 51): Ccdc51<tm1.1Geno>/Ccdc51<tm1.1Geno> PMID:31435016
- Mto1 (mitochondrial tRNA translation optimization 1): Mto1<Gt(G019A03)Wrst>/Mto1<Gt(G019A03)Wrst> PMID:25506927
- Pdx1 (pancreatic and duodenal homeobox 1): Pdx1<tm2Cvw>/Pdx1<+> PMID:11781323
- Ryr1 (ryanodine receptor 1, skeletal muscle): Ryr1<m1Nisw>/Ryr1<+> PMID:25564733
- Abcb6 (ATP-binding cassette, sub-family B member 6): Abcb6<tm1Jsch>/Abcb6<tm1Jsch> PMID:22294697
- Trp63 (transformation related protein 63): Trp63<tm2Brd>/Trp63<tm2Brd> PMID:17079275
- Pnpt1 (polyribonucleotide nucleotidyltransferase 1): Pnpt1<tm1.1Teit>/Pnpt1<tm1.1Teit> PMID:20691904
- Mrps12 (mitochondrial ribosomal protein S12): Mrps12<em2.2Afi>/Mrps12<em2.2Afi> PMID:31721250
- Ppid (peptidylprolyl isomerase D (cyclophilin D)): Ppid<em1Cask>/Ppid<em1Cask> PMID:37696137
- Vps35 (VPS35 retromer complex component): Vps35<tm1.1Mjff>/Vps35<tm1.1Mjff> PMID:33745227
- Coq9 (coenzyme Q9): Coq9<tm1.1Lcl>/Coq9<tm1.1Lcl> PMID:23255162
- Egln2 (egl-9 family hypoxia-inducible factor 2): Egln2<tm1Pec>/Egln2<tm1Pec> PMID:18176562
- Tmem225 (transmembrane protein 225): Tmem225<em1Jliu>/Tmem225<em1Jliu> PMID:38246484
- Hoxa11os (homeobox A11, opposite strand): Hoxa11os<em1Kaf>/Hoxa11os<em1Kaf> PMID:37494932
- Coxfa4l3 (cytochrome c oxidase associated subunit FA4L3): AA467197<em1Nyam>/AA467197<em1Nyam> PMID:38296961
- Hat1 (histone aminotransferase 1): Hat1<tm1.1Mrpa>/Hat1<tm1.1Mrpa> PMID:31290578
- Smdt1 (single-pass membrane protein with aspartate rich tail 1): Smdt1<em2Fink>/Smdt1<em2Fink> PMID:32017711
- Sod1 (superoxide dismutase 1, soluble): Sod1<m1H>/Sod1<+> PMID:25468678
- Rangrf (RAN guanine nucleotide release factor): Rangrf<tm1.1Tke>/Rangrf<tm1.1Tke> PMID:35533905
- Tyk2 (tyrosine kinase 2): Tyk2<tm1Shmd>/Tyk2<tm1Shmd> PMID:23217260
- Ucp1 (uncoupling protein 1 (mitochondrial, proton carrier)): Ucp1<tm1Kz>/Ucp1<tm1Kz> PMID:11279075; Ucp1<tm1Kz>/Ucp1<tm1Kz> PMID:10497167
- Hprt1 (hypoxanthine phosphoribosyltransferase 1): Hprt1<tm1(ACTB-Opa1)Lsc>/Y PMID:24055366
- Gpx4 (glutathione peroxidase 4): Gpx4<tm1Ssd>/Gpx4<+> PMID:18206984
- Prdx3 (peroxiredoxin 3): Prdx3<tm1Hjha>/Prdx3<tm1Hjha> PMID:21902452

Further genes annotated to more specific terms (98):
4930590J08Rik Adipoq Afg3l2 Aifm1 Ak1 Angel2 Apaf1 Birc5 Bud23 C1qbp Camkmt Casp9 Cav1 Chchd4 Chdh Cisd1 Cisd2 Cltrn Cluh Coa8 Coq6 Cox17 Cox7a2l Csl Cyct
Dguok Dnajc15 Dnm1l Esrrg Fbxl4 Fmc1 Gamt Gpt2 Hspd1 Htra2 Ide Ido1 Immp2l Kcna1 Lacc1 Lbr Lclat1 Lep Lepr Lmna Lrrk2 Mff Mldhr Mmut Mrps34
mt-Co1 mt-Tk Mterf2 Mtfr1 Mtg1 Mtln Ndufaf2 Ndufs4 Ndufs6 Npl Park7 Pdss2 Polg2 Pon3 Prdx5 Prss55 Ptcd2 Qprt Rnaseh1 Rpl13a Sco2 Sdhd Serac1 Shmt2 Slc16a13
Slc25a28 Slc25a48 Slc41a1 Snca Stim1 Stmp1 Taco1 Tfam Tfb1m Tgm2 Them5 Thra Tk2 Tmprss12 Tppp2 Trap1 Tspo Tusc2 Uqcc6 Uqcrfs1 Vcp Vdac3 Wdr45
